Cancer cell, Nerve, Glioma
Homo sapiens, CellMarker 2.0

Cell Ontology: CL:0001064
Papers: Cannabidiol inhibits human glioma by induction of lethal mitophagy through activating TRPV4. Autophagy 2021 (PMID 33629929)
Tissue: Nerve
Condition: Glioma

Marker genes (8):
- RRTM2: experiment (PMID 33629929)
- CHD5 (chromodomain helicase DNA binding protein 5): experiment (PMID 33629929)
- PBK (PDZ binding kinase): experiment (PMID 33629929)
- AQP4 (aquaporin 4): experiment (PMID 33629929)
- PCDH9 (protocadherin 9): experiment (PMID 33629929)
- TOP2A (DNA topoisomerase II alpha): experiment (PMID 33629929)
- EZH2 (enhancer of zeste 2 polycomb repressive complex 2 subunit): experiment (PMID 33629929)
- ASPM (assembly factor for spindle microtubules): experiment (PMID 33629929)
